# UC-K12-16 iModulon

Organism: Escherichia coli K-12 MG1655
Source: iModulonDB, dataset modulome
Method: independent component analysis of an RNA expression compendium
Expression variance explained: 0.58%

Member genes:
- fixX (b0044): putative ferredoxin FixX
- ykfJ (b0235): conserved protein YkfJ [Function unknown]
- prfH (b0236): putative peptide chain release factor [Translation, ribosomal structure and biogenesis]
- sfmH (b0533): putative fimbrial adhesin protein SfmH [Cell motility]
- ybcN (b0547): DLP12 prophage; DNA base-flipping protein [Function unknown]
- ybcO (b0549): putative nuclease YbcO
- rusA (b0550): DLP12 prophage; crossover junction endodeoxyribonuclease RusA [Replication, recombination and repair]
- ycdU (b1029): uncharacterized protein YcdU
- ynbB (b1409): putative CDP-diglyceride synthase [Function unknown]
- ydeQ (b1502): putative fimbrial adhesin protein YdeQ [Cell motility]
- ydeS (b1504): putative fimbrial protein YdeS [Cell motility]
- ydeT (b1505): fimbrial usher domain-containing protein YdeT [Cell motility]
- yfcV (b2339): putative fimbrial protein YfcV
- yjfL (b4184): conserved inner membrane protein YjfL [Function unknown]
- yibS (b4650): pseudo
- ytiD (b4721): protein YtiD
- yneP (b4747): protein YneP

Function: Unknown
Category: Unknown
